Organism: Candida albicans SC5314
Source: Gene Ontology annotations
Aspect: biological process
Evidence codes: IBA biological aspect of ancestor; IMP mutant phenotype

Genes annotated directly (2):
- GDT1 (putative ribosome biosynthesis protein): acts upstream of or within, IMP PMID:29954393 | involved in, IBA
- PMR1 (Ca(2+)/Mn(2+)-transporting P-type ATPase): acts upstream of or within, IMP PMID:29954393

GO term: Golgi calcium ion homeostasis
Any process involved in the maintenance of an internal steady state of calcium ions within the Golgi apparatus of a cell or between the Golgi and its surroundings.
Identifier: GO:0032468
Synonyms: calcium ion homeostasis in Golgi; Golgi calcium ion concentration regulation; regulation of calcium ion concentration in Golgi; regulation of Golgi calcium ion concentration
Parent terms: is a intracellular calcium ion homeostasis
